# DG(18:4(6Z,9Z,12Z,15Z)/14:0/0:0)

Organism: Homo sapiens
Source: Harmonizome dataset HMDB Metabolites of Enzymes
Set type: metabolite
Association: protein-metabolite associations by manual literature curation
Measurement: association by literature curation

Genes (120):
- PNLIP (pancreatic lipase)
- PLCB4 (phospholipase C beta 4)
- PDZD8 (PDZ domain containing 8)
- STAC3 (SH3 and cysteine rich domain 3)
- RASGRP1 (RAS guanyl releasing protein 1)
- PCYT1A (phosphate cytidylyltransferase 1A, choline)
- TRPC3 (transient receptor potential cation channel subfamily C member 3)
- MYO9B (myosin IXB)
- PRKCG (protein kinase C gamma)
- DGAT1 (diacylglycerol O-acyltransferase 1)
- PLCB3 (phospholipase C beta 3)
- PNPLA3 (patatin like domain 3, 1-acylglycerol-3-phosphate O-acyltransferase)
- CDC42BPA (CDC42 binding protein kinase alpha)
- CIT (citron rho-interacting serine/threonine kinase)
- RACGAP1 (Rac GTPase activating protein 1)
- PRKCQ (protein kinase C theta)
- VAV3 (vav guanine nucleotide exchange factor 3)
- DGKZ (diacylglycerol kinase zeta)
- PLPP3 (phospholipid phosphatase 3)
- PLCH1 (phospholipase C eta 1)
- PLEKHM1P1 (pleckstrin homology and RUN domain containing M1 pseudogene 1)
- PRKCH (protein kinase C eta)
- KSR2 (kinase suppressor of ras 2)
- DGKD (diacylglycerol kinase delta)
- TNS2 (tensin 2)
- PRKCZ (protein kinase C zeta)
- DGKH (diacylglycerol kinase eta)
- DGKA (diacylglycerol kinase alpha)
- DGAT2 (diacylglycerol O-acyltransferase 2)
- TRPC6 (transient receptor potential cation channel subfamily C member 6)
- LIPE (lipase E, hormone sensitive type)
- UNC13C (unc-13 homolog C)
- PLCE1 (phospholipase C epsilon 1)
- GMIP (GEM interacting protein)
- CDS1 (CDP-diacylglycerol synthase 1)
- DGKI (diacylglycerol kinase iota)
- ARHGEF2 (Rho/Rac guanine nucleotide exchange factor 2)
- VAV2 (vav guanine nucleotide exchange factor 2)
- RASGRP2 (RAS guanyl releasing protein 2)
- PLPP1 (phospholipid phosphatase 1)
- PRKCB (protein kinase C beta)
- CEL (carboxyl ester lipase)
- MYO9A (myosin IXA)
- PLCB1 (phospholipase C beta 1)
- ROCK2 (Rho associated coiled-coil containing protein kinase 2)
- PLCG2 (phospholipase C gamma 2)
- DGKK (diacylglycerol kinase kappa)
- TRPC7 (transient receptor potential cation channel subfamily C member 7)
- SNTG1 (syntrophin gamma 1)
- DGKB (diacylglycerol kinase beta)
- ARHGEF28 (Rho guanine nucleotide exchange factor 28)
- PLCD3 (phospholipase C delta 3)
- UNC13B (unc-13 homolog B)
- PITPNM1 (phosphatidylinositol transfer protein membrane associated 1)
- AWAT1 (acyl-CoA wax alcohol acyltransferase 1)
- PGS1 (phosphatidylglycerophosphate synthase 1)
- AKAP13 (A-kinase anchoring protein 13)
- LIPC (lipase C, hepatic type)
- PNPLA2 (patatin like domain 2, triacylglycerol lipase)
- MOGAT3 (monoacylglycerol O-acyltransferase 3)
- ROCK1 (Rho associated coiled-coil containing protein kinase 1)
- PLCD4 (phospholipase C delta 4)
- DGKE (diacylglycerol kinase epsilon)
- STAC2 (SH3 and cysteine rich domain 2)
- CDS2 (CDP-diacylglycerol synthase 2)
- CDIPT (CDP-diacylglycerol--inositol 3-phosphatidyltransferase)
- DAGLB (diacylglycerol lipase beta)
- DGKQ (diacylglycerol kinase theta)
- PLEKHM1 (pleckstrin homology and RUN domain containing M1)
- LIPF (lipase F, gastric type)
- RASSF1 (Ras association domain family member 1)
- AWAT2 (acyl-CoA wax alcohol acyltransferase 2)
- RASGRP3 (RAS guanyl releasing protein 3)
- UNC13A (unc-13 homolog A)
- PNLIPRP3 (pancreatic lipase related protein 3)
- ARHGAP45 (Rho GTPase activating protein 45)
- DGAT2L6 (diacylglycerol O-acyltransferase 2 like 6)
- RAPGEF2 (Rap guanine nucleotide exchange factor 2)
- PLCH2 (phospholipase C eta 2)
- KSR1 (kinase suppressor of ras 1)
- GAL3ST1 (galactose-3-O-sulfotransferase 1)
- RAF1 (Raf-1 proto-oncogene, serine/threonine kinase)
- VAV1 (vav guanine nucleotide exchange factor 1)
- PLPP2 (phospholipid phosphatase 2)
- PRKCI (protein kinase C iota)
- DAGLA (diacylglycerol lipase alpha)
- PLEKHM3 (pleckstrin homology domain containing M3)
- ARHGAP29 (Rho GTPase activating protein 29)
- MOGAT1 (monoacylglycerol O-acyltransferase 1)
- DEF8 (differentially expressed in FDCP 8 homolog)
- RASGRP4 (RAS guanyl releasing protein 4)
- AGK (acylglycerol kinase)
- PRKCD (protein kinase C delta)
- CHN1 (chimerin 1)
- CDC42BPB (CDC42 binding protein kinase beta)
- PRKCE (protein kinase C epsilon)
- PLCB2 (phospholipase C beta 2)
- PRKCA (protein kinase C alpha)
- PLCZ1 (phospholipase C zeta 1)
- CHPT1 (choline phosphotransferase 1)
- LPL (lipoprotein lipase)
- MOGAT2 (monoacylglycerol O-acyltransferase 2)
- PRKD3 (protein kinase D3)
- RASSF5 (Ras association domain family member 5)
- PNPLA4 (patatin like domain 4, phospholipase and triacylglycerol lipase)
- BRAF (B-Raf proto-oncogene, serine/threonine kinase)
- DGKG (diacylglycerol kinase gamma)
- PNLIPRP2 (pancreatic lipase related protein 2 (gene/pseudogene))
- PRKD1 (protein kinase D1)
- SGMS2 (sphingomyelin synthase 2)
- CHN2 (chimerin 2)
- STAC (SH3 and cysteine rich domain)
- ARAF (A-Raf proto-oncogene, serine/threonine kinase)
- SGMS1 (sphingomyelin synthase 1)
- CDC42BPG (CDC42 binding protein kinase gamma)
- PLCG1 (phospholipase C gamma 1)
- PRKD2 (protein kinase D2)
- PNLIPRP1 (pancreatic lipase related protein 1)
- LIPG (lipase G, endothelial type)
- PLCD1 (phospholipase C delta 1)

Link: http://www.hmdb.ca/metabolites/HMDB07327
